# GO0055117 regulation of cardiac muscle contraction

Organism: Homo sapiens
Source: miEAA, miRWalk GO mature

microRNAs (17):
hsa-miR-92a-3p hsa-miR-98-5p hsa-miR-16-5p hsa-miR-15b-5p hsa-miR-100-5p hsa-miR-26a-5p hsa-miR-122-5p hsa-miR-615-3p hsa-miR-335-5p hsa-miR-21-5p hsa-miR-216a-5p hsa-miR-25-3p hsa-miR-877-3p hsa-miR-217-5p hsa-miR-26b-5p hsa-miR-103a-3p hsa-miR-324-5p
